Disease: Stargardt disease 3
Species: Homo sapiens
Database: Rat Genome Database disease ontology annotations
Description: A stargardt disease that is characterized by macular pigmentary changes and yellow flecks and macular retinal pigment epithelium defects and has material basis in heterozygous mutation in the ELOVL4 gene on chromosome 6q14.
Identifier: DOID:0061238
Synonyms: Macular dystrophy, autosomal dominant, chromosome 6-linked,; Macular dystrophy with flecks, type 3; Stargardt-Like Macular Dystrophy, Autosomal Dominant; STGD3
Parent terms: is a Stargardt disease
Evidence codes: EXP inferred from experiment; IAGP association of genotype and phenotype; ISO sequence orthology

Genes annotated directly (3):
- ABCA4 (ATP binding cassette subfamily A member 4): IAGP from ClinVar PMID:10090887; IAGP from ClinVar PMID:10458172; IAGP from ClinVar PMID:10958761; 6 more
- ELOVL4 (ELOVL fatty acid elongase 4): EXP from CTD; IAGP from ClinVar; IAGP from OMIM; 5 more
- FGFR1 (fibroblast growth factor receptor 1): ISO PMID:22199241
